Organism: Drosophila melanogaster
Source: Alliance of Genome Resources disease annotations
Evidence codes: IEA electronic annotation

Associated genes (4):
- qjt (quijote): implicated via orthology, IEA based on NSMCE2 (Hsa)
- CG42300 (uncharacterized protein): implicated via orthology, IEA based on NSMCE2 (Hsa)
- CG42299 (uncharacterized protein): implicated via orthology, IEA based on NSMCE2 (Hsa)
- cerv (cervantes): implicated via orthology, IEA based on NSMCE2 (Hsa)

Disease: Seckel syndrome 10
A Seckel syndrome that has material basis in compound heterozygous mutation in the NSMCE2 gene on chromosome 8q24.
Identifier: DOID:0070008
Synonyms: NSMCE2-RELATED CONDITION; SCKL10
Parent terms: is a Seckel syndrome
